Disease: non-syndromic X-linked intellectual disability
Species: Rattus norvegicus
Database: Alliance of Genome Resources disease annotations
Description: A non-syndromic intellectual disability characterized by a X-linked inheritance pattern.
Identifier: DOID:0050776
Synonyms: X-linked non-specific mental retardation
Parent terms: is a non-syndromic intellectual disability; is a X-Linked Intellectual Developmental Disorders
Child terms with annotated genes: non-syndromic X-linked intellectual developmental disorder 111 (1); non-syndromic X-linked intellectual disability 106 (1); non-syndromic X-linked intellectual disability 104 (1); non-syndromic X-linked intellectual disability 19 (1); non-syndromic X-linked intellectual disability 103 (1); non-syndromic X-linked intellectual disability ARX-related (1); non-syndromic X-linked intellectual disability 21 (1); non-syndromic X-linked intellectual disability 58 (2); non-syndromic X-linked intellectual disability 99 (2); non-syndromic X-linked intellectual disability 50 (2); non-syndromic X-linked intellectual disability 9 (1); non-syndromic X-linked intellectual disability 96 (1); non-syndromic X-linked intellectual disability 105 (1); non-syndromic X-linked intellectual disability 1 (2); non-syndromic X-linked intellectual disability 100 (1); non-syndromic X-linked intellectual disability 90 (1); non-syndromic X-linked intellectual disability 98 (1); non-syndromic X-linked intellectual disability 93 (1); non-syndromic X-linked intellectual disability 97 (1); non-syndromic X-linked intellectual disability 101 (1); non-syndromic X-linked intellectual disability 63 (2); non-syndromic X-linked intellectual disability 30 (1); non-syndromic X-linked intellectual disability 107 (1); non-syndromic X-linked intellectual disability 41 (1)
Evidence codes: IEA electronic annotation

Associated genes (13):
- Thada (THADA, armadillo repeat containing): implicated via orthology, IEA based on TRM732 (Sce)
- Ftsj1 (FtsJ RNA 2'-O-methyltransferase 1): implicated via orthology, IEA based on TRM7 (Sce)
- Gdi1 (GDP dissociation inhibitor 1): implicated via orthology, IEA based on GDI1 (Hsa), Gdi1 (Mmu)
- Iqsec2 (IQ motif and Sec7 domain ArfGEF 2): implicated via orthology, IEA based on Iqsec2 (Mmu)
- Acsl4 (acyl-CoA synthetase long-chain family member 4): implicated via orthology, IEA based on Acsl (Dme)
- Acsl3 (acyl-CoA synthetase long-chain family member 3): implicated via orthology, IEA based on Acsl (Dme)
- Cstf2 (cleavage stimulation factor subunit 2): implicated via orthology, IEA based on CSTF2 (Hsa)
- Zmym3 (zinc finger MYM-type containing 3): implicated via orthology, IEA based on ZMYM3 (Hsa)
- Fgd1 (FYVE, RhoGEF and PH domain containing 1): implicated via orthology, IEA based on FGD1 (Hsa)
- Srpk3 (SRSF protein kinase 3): implicated via orthology, IEA based on SRPK3 (Hsa)
- Alx4 (ALX homeobox 4): implicated via orthology, IEA based on alr-1 (Cel)
- Fgf13 (fibroblast growth factor 13): implicated via orthology, IEA based on FGF13 (Hsa)
- Dlg3 (discs large MAGUK scaffold protein 3): implicated via orthology, IEA based on Dlg3 (Mmu)

Further genes annotated to more specific terms (22):
Mid2, Slitrk2, Syp, Steep1, Nexmif, Usp9x, Frmpd4, Huwe1, Zfp711, Pak3, Il1rapl1, Klhl15, LOC102551255, Arx, Usp27x, Ogt, Kif4a, Tspan7, Syn1, Rps6ka3, Brwd3, Usp9y
